Organism: Schizosaccharomyces pombe
Source: PomBase single-locus phenotype annotations

Genes whose perturbation gives this phenotype (2):
- tea1 (cell end marker Tea1): tea1delta (deletion, microscopy) PMID:17895368
- rga6 (Rho-type GTPase-activating protein Rga6): rga6delta1-259 (partial_amino_acid_deletion, Overexpression, microscopy) PMID:26960792; rga6delta1-186 (partial_amino_acid_deletion, Overexpression, microscopy) PMID:26960792

Phenotype: increased protein localization to cell cortex of old growing cell tip
A cell phenotype observed in the vegetative growth phase of the life cycle in which the localization of a protein to the cell cortex at an old growing cell tip is increased.
Identifier: FYPO:0006874
Synonyms: increased protein localisation to cell cortex of old growing cell tip; increased protein localization to cell cortex of old growing cell end; increased protein localization to cell cortex of old growing cell tip during vegetative growth; increased protein localization to old growing cell tip cortex
Parent terms: is a increased protein localization to old growing cell tip
